cdc16
Homo sapiens, Harmonizome dataset GeneRIF Biological Term Annotations

cell division cycle 16. This gene encodes a component protein of the APC complex, which is composed of eight proteins and functions as a protein ubiquitin ligase. The APC complex is a cyclin degradation system that governs exit from mitosis. Each component protein of the APC complex is highly conserved among eukaryotic organisms. This protein and two other APC complex proteins, CDC23 and CDC27, contain a tetratricopeptide repeat (TPR), a protein domain that may be involved in protein-protein interaction. Multiple alternatively spliced variants, encoding the same protein, have been identified. [provided by RefSeq, Jul 2008] (NCBI Entrez Gene Database, 8881)

Set type: biological term
Association: gene-biological term associations from literature-supported statements describing functions of genes
Measurement: association by literature curation

Genes (3):
CDC16 CUL4A TFDP1
